GO term: negative regulation of MHC class I biosynthetic process
Species: Canis lupus familiaris
Database: Gene Ontology annotations
Description: Any process that stops, prevents, or reduces the frequency, rate or extent of the chemical reactions and pathways resulting in the formation of MHC class I.
Identifier: GO:0045344
Synonyms: down regulation of MHC class I biosynthetic process; down-regulation of MHC class I biosynthetic process; downregulation of MHC class I biosynthetic process; negative regulation of major histocompatibility complex class I biosynthesis; negative regulation of major histocompatibility complex class I biosynthetic process; negative regulation of MHC class I anabolism
Parent terms: is a negative regulation of macromolecule biosynthetic process; is a regulation of MHC class I biosynthetic process
Regulates: negatively regulates MHC class I biosynthetic process
Aspect: biological process
Evidence codes: IEA electronic annotation

Genes annotated directly (1):
- TAF7 (TATA-box binding protein associated factor 7): involved in, IEA
